positive regulation of melanin biosynthetic process (GO:0048023)
Mus musculus, miEAA, GO Annotations indirect mature

microRNAs (54):
mmu-miR-26a-5p mmu-miR-466f-3p mmu-miR-466c-3p mmu-miR-124-3p mmu-miR-425-5p mmu-let-7b-5p mmu-miR-200a-3p mmu-miR-324-3p mmu-miR-466d-5p mmu-miR-466l-5p mmu-miR-329-3p mmu-miR-466i-5p mmu-miR-363-5p mmu-miR-9-5p mmu-miR-141-3p mmu-miR-335-3p mmu-miR-338-5p mmu-miR-466k mmu-miR-192-5p mmu-miR-466p-5p mmu-miR-1970 mmu-miR-215-5p mmu-miR-466b-3p mmu-miR-1b-5p mmu-miR-1198-5p
mmu-miR-511-3p mmu-miR-599 mmu-miR-5135 mmu-miR-1195 mmu-miR-183-5p mmu-miR-466m-3p mmu-miR-429-3p mmu-miR-19b-3p mmu-miR-666-5p mmu-miR-1187 mmu-miR-466p-3p mmu-miR-3089-5p mmu-miR-15a-5p mmu-miR-362-3p mmu-miR-466i-3p mmu-miR-466e-5p mmu-miR-200b-3p mmu-miR-804 mmu-miR-297a-5p mmu-miR-17-5p mmu-miR-301b-3p mmu-miR-297c-5p mmu-miR-340-5p mmu-miR-297b-5p mmu-miR-466o-3p
mmu-miR-467f mmu-miR-200c-3p mmu-miR-669f-3p mmu-miR-466a-5p
